Organism: Bos taurus
Source: Gene Ontology annotations
Aspect: biological process
Evidence codes: IDA direct assay; IEA electronic annotation; ISS sequence or structural similarity

Genes annotated directly (5):
- KIT (KIT proto-oncogene, receptor tyrosine kinase): involved in, ISS
- S100A13 (S100 calcium binding protein A13): involved in, IDA PMID:10051426
- S100A12 (S100 calcium binding protein A12): involved in, IDA PMID:10051426
- GRP (gastrin releasing peptide): involved in, ISS
- CHGA (chromogranin A): involved in, IEA; ISS

Genes annotated directly: involved in, IEA (7):
CLNK GNAI1 GNAQ GPR15LG NR4A3 RAB44 SCN11A

GO term: mast cell degranulation
The regulated exocytosis of secretory granules containing preformed mediators such as histamine, serotonin, and neutral proteases by a mast cell.
Identifier: GO:0043303
Synonyms: mast cell granule exocytosis
Parent terms: is a lysosome localization; is a leukocyte degranulation; is a establishment of organelle localization; part of mast cell activation involved in immune response; part of mast cell mediated immunity
